GO term: spliceosomal complex assembly
Species: Candida albicans SC5314
Database: Gene Ontology annotations
Description: The aggregation, arrangement and bonding together of a spliceosomal complex, a ribonucleoprotein apparatus that catalyzes nuclear mRNA splicing via transesterification reactions.
Identifier: GO:0000245
Parent terms: is a protein-RNA complex assembly; part of mRNA splicing, via spliceosome
Child terms with annotated genes: mRNA splice site recognition (7)
Aspect: biological process
Evidence codes: IBA biological aspect of ancestor; IEA electronic annotation

Genes annotated directly (1):
- MUD2: acts upstream of or within, IEA | involved in, IBA

Genes annotated directly: involved in, IBA (4):
- CAALFM_C303330CA (uncharacterized protein)
- CAALFM_C403150WA (mRNA-binding U2 snRNP complex subunit)
- PRP11
- SKY1

Further genes annotated to more specific terms (7):
CR_00500C_A, PRP42, EXM2, C2_04070C_A, PRP39, ISY1, CR_03190C_A
